Set: MP_DECREASED_ALPHA_BETA_T_CELL_NUMBER
Species: Mus musculus
Database: MSigDB 2026.2.Mm, Mammalian Phenotype Ontology
Description: reduced number of T cells that expresses an alpha-beta T cell receptor complex
Exact source: MP:0012765

Members (311):
1700016L21Rik, 9430015G10Rik, AA467197, Abcg5, Abcg8, Acp2, Adam28, Agk, Aldh2, Ap1g1, Apbb1ip, Arhgap45, Arhgef1, Arhgef6, Arid5a, Arpc1b, Asah1, Asb7, Asxl1, Atm, B2m, Bach2, Bahd1, Batf, Bcl11a,
Bcl2, Bcl3, Bcl6, Bclaf1, Bmf, Brd2, Cadm1, Card11, Casp8, Ccdc88b, Ccl21a, Ccl5, Ccr1, Ccr2, Ccr6, Ccr7, Cd247, Cd27, Cd274, Cd28, Cd38, Cd3d, Cd3e, Cd3g, Cd4,
Cd44, Cd5, Cd69, Cd70, Cd74, Cd83, Cd84, Cd8a, Cd8b1, Cdk6, Cfap119, Chi3l1, Ciita, Cimap2, Clpp, Cmtm4, Cog6, Coro1a, Cpm, Ctsl, Cxcl10, Cxcr2, Cyld, Cyrib, Dcaf15,
Dck, Dclre1c, Dgkz, Diaph1, Dicer1, Dll1, Dock2, Dock8, Dph6, Duoxa2, Ebf1, Ebi3, Elk4, Elmo1, Esr1, Ets1, Fam234b, Fas, Fbxo7, Fcrl2, Fnip1, Foxn1, Foxp3, Gimap1, Gimap5,
Gm5148, Gmds, Gpatch4, Gper1, Gpr15, Gpr18, Gpr83, Grap2, Grk6, Gt(ROSA)26Sor, H2-Aa, H2-Ab1, H2-DMa, H2-K1, Hax1, Hbs1l, Hcn2, Hcst, Hivep2, Hmgb1, Hnrnpll, Icos, Id2, Ifngr1, Ighm,
Ikbkb, Ikzf1, Il13, Il15, Il15ra, Il17a, Il17c, Il2, Il21, Il21r, Il25, Il27, Il2rb, Il2rg, Il36g, Il4ra, Il5ra, Il7r, Inpp5d, Irf1, Irf5, Irf8, Itfg2, Itgad, Itgal,
Itgam, Itgb2, Itgb7, Itk, Itpkb, Jak3, Kdelr1, Klhl6, Klrc1, Kras, Krtap8-1, Lair1, Lat, Lbr, Lck, Lcp2, Lep, Lepr, Lig4, Lmbr1l, Lrfn2, Lrrc8a, Ltbr, Lyg1, Marchf6,
Mavs, Mcl1, Mdm4, Mgl2, Mir155, Mmp19, Msi2, Msn, Mtor, Myd88, Nbn, Ncaph2, Ncf2, Nckap1l, Ncr1, Ndst3, Nek8, Nfatc2ip, Nfe2l2, Nfkb1, Nfkb2, Nfkbia, Nkg7, Nkx2-3, Nlrc5,
Nlrp1a, Npy1r, Nr3c1, Nrbp1, Nub1, Nup210, Nup98, P2rx5, Parp1, Pax1, Paxx, Pbx1, Pdcd1, Pdcd1lg2, Pik3cd, Pik3cg, Pla2g10, Pnp, Ppm1d, Ppp3cb, Prdm11, Prkch, Prkcq, Prkdc, Prr7,
Prss50, Psmb10, Psmb11, Psmb9, Ptpn2, Ptpn6, Ptprc, Rac2, Rag1, Rag2, Rasa3, Rasgrp1, Rassf2, Rel, Rfx5, Rhoh, Rnf8, Rorc, Rpl22, Runx1, Ruvbl2, Rwdd1, Samd3, Sema4d, Serf1,
Serpina3g, Sgpl1, Sgsm1, Sh2d1a, Sharpin, Shcbp1, Siglecg, Siglech, Sik3, Sirt1, Sit1, Slc1a5, Slfn2, Snrnp40, Sox8, Sp3, Spi1, Spns2, St8sia1, Stat1, Stat2, Stat5a, Stat5b, Stat6, Stk4,
Sytl1, Tap1, Tap2, Tapbp, Tarm1, Tbx21, Tcf12, Tcf7, Tespa1, Tgfb1, Themis, Ticam1, Tmc6, Tmc8, Tmem126a, Tmem127, Tmprss6, Tnfrsf9, Tnfsf15, Tox, Tpp2, Traf2, Traf3ip3, Trp53bp1, Txnip,
Urah, Usp12, Vav1, Xrcc5, Zap70, Zbtb1, Zbtb7b, Zc3h12c, Zeb1, Zfp335, Zranb1
